GO term: actin filament bundle assembly
Species: Schizosaccharomyces pombe
Database: Gene Ontology annotations
Description: The assembly of actin filament bundles; actin filaments are on the same axis but may be oriented with the same or opposite polarities and may be packed with different levels of tightness.
Identifier: GO:0051017
Parent terms: is a cellular component assembly; is a actin filament bundle organization
Child terms with annotated genes: parallel actin filament bundle assembly (2)
Aspect: biological process
Evidence codes: IBA biological aspect of ancestor; IDA direct assay; IEA electronic annotation; IMP mutant phenotype; NAS non-traceable author statement

Genes annotated directly (5):
- ain1 (alpha-actinin): involved in, IDA PMID:27069798; IMP PMID:27075176; IDA PMID:28338873; IBA
- cdc12 (cytokinetic formin Cdc12): involved in, IBA
- crn1 (coronin Crn1): involved in, NAS
- fim1 (fimbrin): involved in, IDA PMID:11694585; IDA PMID:21642440; IEA; IBA
- for3 (formin For3): involved in, IBA

Further genes annotated to more specific terms (2):
- myo52 (myosin type V)
- myo51 (myosin type V)
